GO term: double-stranded RNA adenosine deaminase activity
Species: Gallus gallus
Database: Gene Ontology annotations
Description: Catalysis of the reaction: adenosine + H2O = inosine + NH4+, in a double-stranded RNA molecule.
Identifier: GO:0003726
Parent terms: is a deaminase activity
Aspect: molecular function
Evidence codes: IBA biological aspect of ancestor; IEA electronic annotation

Genes annotated directly (4):
- ADAR (adenosine deaminase, RNA specific): enables, IEA; IBA
- ADARB1 (adenosine deaminase, RNA specific B1): enables, IBA; IEA
- ADARB2 (adenosine deaminase, RNA specific B2 (inactive)): enables, IBA
- LOC107051715 (uncharacterized LOC107051715): enables, IBA
